Gene list: Chondromalacia
Species: Homo sapiens
Database: Harmonizome dataset DisGeNET Gene-Disease Associations
Link: https://www.disgenet.org/browser/0/1/0/C0085700
Set type: disease
Association: gene-disease associations curated from genetic association studies
Measurement: genetic association by data aggregation from genome-wide association and other genetic association studies

Genes (8):
- ACAN (aggrecan)
- COL11A2 (collagen type XI alpha 2 chain)
- COL2A1 (collagen type II alpha 1 chain)
- CXCL8 (C-X-C motif chemokine ligand 8)
- EDN1 (endothelin 1)
- FGF14 (fibroblast growth factor 14)
- GATA2 (GATA binding protein 2)
- NPPC (natriuretic peptide C)
